Organism: Homo sapiens
Source: Enrichr library Jensen COMPARTMENTS
Set type: proteins located in a subcellular compartment
Resource: http://compartments.jensenlab.org/

Genes (41):
28S ASPH C1QBP CETP DGCR8 DICER1 EVX1 FAT1 FGF1 FPR1 FUT3 GSTA1 GSTM1 GSTP1 GSTT1 IFNA17 LDHA LETM1 MCU MCUB MCUR1 MICA MICU1 MICU2 MICU3
MTHFR NPHS1 OSM PAPOLG PCDH8 PCSK9 PLK2 RASD1 RGN SLC24A2 SNAR-F STX1A STX2 UGT2B17 UROD XK

Set: Uniplex complex
